Organism: Macaca mulatta
Source: Gene Ontology annotations
Aspect: cellular component
Evidence codes: IBA biological aspect of ancestor; IEA electronic annotation

Genes annotated directly (2):
- TDRD3 (tudor domain containing 3): part of, IBA
- TOP3B: part of, IEA

GO term: DNA topoisomerase III-beta-TDRD3 complex
A protein complex that has DNA topoisomerase type I and RNA topoisomerase activities.
Identifier: GO:0140225
Synonyms: Top3-beta-TDRD3 complex
Parent terms: is a protein-containing complex
